Glutamine receptor (GluR)
Therapeutic Target Database, successful target



Drugs by highest clinical status
Approved: L-alanyl-l-glutamine (modulator)
